# microtubule cytoskeleton organization (GO:0000226)

Organism: Mus musculus
Source: miEAA, GO Annotations indirect mature

microRNAs (207):
mmu-miR-1199-5p, mmu-miR-34b-5p, mmu-miR-615-3p, mmu-miR-509-5p, mmu-miR-5123, mmu-miR-216b-5p, mmu-miR-129-1-3p, mmu-miR-541-5p, mmu-miR-467f, mmu-let-7f-5p, mmu-miR-709, mmu-miR-17-5p, mmu-miR-3064-5p, mmu-miR-384-3p, mmu-miR-23a-3p, mmu-miR-1839-5p, mmu-miR-429-3p, mmu-miR-743a-3p, mmu-miR-19b-3p, mmu-miR-493-3p, mmu-miR-3572-3p, mmu-miR-377-3p, mmu-miR-466n-3p, mmu-miR-592-5p, mmu-miR-692,
mmu-miR-1906, mmu-miR-10a-5p, mmu-miR-146a-5p, mmu-miR-3089-5p, mmu-miR-297a-5p, mmu-miR-1948-3p, mmu-miR-466q, mmu-miR-1933-3p, mmu-miR-302d-3p, mmu-miR-467g, mmu-miR-764-3p, mmu-let-7d-5p, mmu-miR-216a-5p, mmu-miR-5133, mmu-miR-144-3p, mmu-let-7g-5p, mmu-let-7i-5p, mmu-miR-211-5p, mmu-miR-669f-3p, mmu-miR-7a-5p, mmu-miR-3082-3p, mmu-miR-693-3p, mmu-miR-743b-3p, mmu-miR-5101, mmu-miR-706,
mmu-miR-489-3p, mmu-miR-568, mmu-miR-762, mmu-miR-302a-3p, mmu-miR-5114, mmu-miR-1970, mmu-miR-466c-3p, mmu-miR-15b-5p, mmu-miR-453, mmu-miR-362-5p, mmu-miR-9-5p, mmu-miR-1195, mmu-miR-10b-5p, mmu-miR-16-5p, mmu-miR-3082-5p, mmu-miR-204-5p, mmu-miR-497a-5p, mmu-miR-324-3p, mmu-miR-330-5p, mmu-miR-181a-5p, mmu-miR-26a-5p, mmu-miR-495-3p, mmu-miR-466i-3p, mmu-miR-466m-3p, mmu-miR-466e-3p,
mmu-miR-340-5p, mmu-miR-223-3p, mmu-miR-677-5p, mmu-miR-369-3p, mmu-miR-501-5p, mmu-miR-202-3p, mmu-miR-15a-5p, mmu-miR-450b-3p, mmu-miR-128-3p, mmu-miR-298-5p, mmu-miR-425-5p, mmu-miR-1264-3p, mmu-miR-23b-3p, mmu-miR-3066-5p, mmu-miR-503-5p, mmu-miR-129-5p, mmu-miR-3102-5p, mmu-miR-5104, mmu-miR-3102-3p, mmu-miR-150-5p, mmu-miR-5127, mmu-miR-758-3p, mmu-miR-546, mmu-miR-876-5p, mmu-miR-294-3p,
mmu-miR-1907, mmu-miR-297b-3p, mmu-miR-590-3p, mmu-miR-450b-5p, mmu-miR-362-3p, mmu-miR-3071-5p, mmu-miR-205-5p, mmu-miR-344e-3p, mmu-miR-101b-3p, mmu-miR-3106-5p, mmu-miR-343, mmu-miR-466p-3p, mmu-miR-1961, mmu-miR-129-2-3p, mmu-miR-5135, mmu-miR-539-5p, mmu-miR-344d-3p, mmu-miR-222-3p, mmu-miR-124-3p, mmu-miR-200c-3p, mmu-miR-1192, mmu-miR-200a-3p, mmu-miR-139-5p, mmu-let-7a-5p, mmu-miR-31-5p,
mmu-miR-219a-5p, mmu-miR-1306-5p, mmu-miR-665-3p, mmu-miR-804, mmu-miR-1954, mmu-miR-697, mmu-miR-329-3p, mmu-miR-1903, mmu-miR-1928, mmu-miR-1894-3p, mmu-miR-434-3p, mmu-miR-101a-3p, mmu-miR-5119, mmu-let-7e-5p, mmu-miR-3113-5p, mmu-miR-3085-3p, mmu-miR-326-3p, mmu-miR-883b-3p, mmu-miR-5107-5p, mmu-miR-136-5p, mmu-miR-432, mmu-miR-200b-3p, mmu-miR-374b-5p, mmu-miR-149-5p, mmu-miR-1197-3p,
mmu-miR-132-3p, mmu-miR-1188-5p, mmu-miR-669n, mmu-miR-105, mmu-miR-582-5p, mmu-miR-3470a, mmu-let-7b-5p, mmu-miR-466a-3p, mmu-miR-24-3p, mmu-miR-143-3p, mmu-miR-98-5p, mmu-miR-301b-3p, mmu-miR-3969, mmu-miR-883a-3p, mmu-miR-290a-5p, mmu-miR-1931, mmu-miR-466f-3p, mmu-miR-291a-3p, mmu-miR-302b-3p, mmu-miR-759, mmu-miR-532-3p, mmu-miR-466d-3p, mmu-miR-5110, mmu-miR-410-3p, mmu-miR-363-5p,
mmu-miR-466o-3p, mmu-miR-138-5p, mmu-miR-3093-5p, mmu-miR-328-3p, mmu-miR-295-3p, mmu-miR-466b-3p, mmu-miR-1896, mmu-miR-669m-3p, mmu-miR-3473c, mmu-miR-466l-3p, mmu-miR-195a-5p, mmu-miR-7b-5p, mmu-miR-3087-3p, mmu-miR-292a-5p, mmu-miR-221-3p, mmu-miR-1968-5p, mmu-miR-322-5p, mmu-miR-183-5p, mmu-miR-218-5p, mmu-miR-3060-3p, mmu-let-7c-5p, mmu-miR-145a-5p, mmu-miR-3077-3p, mmu-miR-691, mmu-miR-342-3p,
mmu-miR-3100-5p, mmu-miR-3095-3p, mmu-miR-599, mmu-miR-3474, mmu-miR-3074-5p, mmu-miR-875-3p, mmu-miR-3475-3p
